Organism: Mus musculus
Source: Alliance of Genome Resources curated wild-type expression
Aspect: anatomical structure

Genes expressed here (25):
- Abtb3 (ankyrin repeat and BTB domain containing 3): (TS23, RNA in situ) PMID:21267068
- Alk (anaplastic lymphoma kinase): (TS22, immunohistochemistry) PMID:16458083
- Atp1b1 (ATPase, Na+/K+ transporting, beta 1 polypeptide): (TS23, RNA in situ) PMID:21267068
- Barhl1 (BarH like homeobox 1): (TS23, RNA in situ) PMID:21267068
- Chd7 (chromodomain helicase DNA binding protein 7): (TS23, RNA in situ) PMID:21267068
- Cxadr (coxsackie virus and adenovirus receptor): (TS23, RNA in situ) PMID:21267068
- Dcc (DCC netrin 1 receptor): (TS23, RNA in situ) PMID:21267068
- Gfra1 (glial cell line derived neurotrophic factor family receptor alpha 1): (TS23, RNA in situ) PMID:21267068
- Hsd11b2 (hydroxysteroid 11-beta dehydrogenase 2): (TS23, RNA in situ) PMID:21267068
- Klhl29 (kelch-like 29): (TS23, RNA in situ) PMID:21267068
- Lypd1 (Ly6/Plaur domain containing 1): (TS23, RNA in situ) PMID:21267068
- Lzts1 (leucine zipper, putative tumor suppressor 1): (TS23, RNA in situ) PMID:21267068
- Mdga1 (MAM domain containing glycosylphosphatidylinositol anchor 1): (TS23, RNA in situ) PMID:21267068
- Mmp17 (matrix metallopeptidase 17): (TS23, RNA in situ) PMID:21267068
- Mpdz (multiple PDZ domain crumbs cell polarity complex component): (TS23, RNA in situ) PMID:21267068
- Nell2 (NEL-like 2): (TS23, RNA in situ) PMID:21267068
- Nherf1 (NHERF family PDZ scaffold protein 1): (TS23, RNA in situ) PMID:21267068
- Nrxn3 (neurexin III): (TS23, RNA in situ) PMID:21267068
- Pcdh1 (protocadherin 1): (TS21, RNA in situ) PMID:18729229
- Robo3 (roundabout guidance receptor 3): (TS23, RNA in situ) PMID:21267068
- Scrn1 (secernin 1): (TS23, RNA in situ) PMID:21267068
- Slc6a5 (solute carrier family 6 (neurotransmitter transporter, glycine), member 5): (TS23, RNA in situ) PMID:21267068
- Thsd7a (thrombospondin, type I, domain containing 7A): (TS23, RNA in situ) PMID:21267068
- Washc5 (WASH complex subunit 5): (TS23, RNA in situ) PMID:21267068
- Ywhab (tyrosine 3-monooxygenase/tryptophan 5-monooxygenase activation protein, beta polypeptide): (TS23, RNA in situ) PMID:21267068

Structure: medulla oblongata alar plate marginal layer
Identifier: EMAPA:17555
Parent terms: part of medulla oblongata alar plate
